Organism: Caenorhabditis elegans
Source: Alliance of Genome Resources disease annotations
Evidence codes: IEA electronic annotation

Associated genes (2):
- ocr-4 (Ion transport domain-containing protein): implicated via orthology, IEA based on TRPV4 (Hsa)
- osm-9 (Ion transport domain-containing protein): implicated via orthology, IEA based on TRPV4 (Hsa)

Disease: autosomal dominant distal hereditary motor neuronopathy 8
An autosomal dominant distal hereditary motor neuronopathy that is characterized by congenital, non-progressive, predominantly distal, lower limb muscle weakness and atrophy with variable severity that has material basis in heterozygous mutation in the TRPV4 gene on 12q24.11.
Identifier: DOID:0111215
Synonyms: autosomal dominant benign distal spinal muscular atrophy; autosomal dominant congenital benign spinal muscular atrophy; congenital benign spinal muscular atrophy with contractures; congenital nonprogressive distal spinal muscular atrophy; congenital nonprogressive spinal muscular atrophy; DHMN8
Parent terms: is a autosomal dominant distal hereditary motor neuronopathy
